# manganese ion transmembrane transporter activity

Organism: Canis lupus familiaris
Source: Gene Ontology annotations
Aspect: molecular function
Evidence codes: IBA biological aspect of ancestor; IEA electronic annotation; ISS sequence or structural similarity; NAS non-traceable author statement

Enables the transfer of manganese (Mn) ions from one side of a membrane to the other.

Genes annotated directly (4):
- SLC11A1 (solute carrier family 11 member 1): enables, NAS PMID:12010961; IBA; IEA; ISS
- SLC11A2 (solute carrier family 11 member 2): enables, IBA; IEA
- SLC30A10 (solute carrier family 30 member 10): enables, IEA
- TMEM165 (transmembrane protein 165): enables, IBA; IEA

Identifier: GO:0005384
Parent terms: is a transition metal ion transmembrane transporter activity
Child terms with annotated genes: calcium:manganese antiporter activity (1)
